Organism: Homo sapiens
Source: TransmiR v3, ChIP-seq

Level 1: binding at a predicted promoter (377):
hsa-mir-10392, hsa-mir-10393, hsa-mir-10394, hsa-mir-10395, hsa-mir-10396b, hsa-mir-10397, hsa-mir-10400, hsa-mir-10401, hsa-mir-10525, hsa-mir-107, hsa-mir-10a, hsa-mir-11401, hsa-mir-1179, hsa-mir-1184-1, hsa-mir-1185-1, hsa-mir-1185-2, hsa-mir-1193, hsa-mir-1197, hsa-mir-1205, hsa-mir-1206, hsa-mir-1207, hsa-mir-12119, hsa-mir-12122, hsa-mir-12126, hsa-mir-12127,
hsa-mir-12128, hsa-mir-12130, hsa-mir-12136, hsa-mir-1225, hsa-mir-1228, hsa-mir-1229, hsa-mir-1231, hsa-mir-1234, hsa-mir-124-3, hsa-mir-1255a, hsa-mir-1260b, hsa-mir-1268b, hsa-mir-1271, hsa-mir-1279, hsa-mir-128-1, hsa-mir-1284, hsa-mir-1289-1, hsa-mir-1296, hsa-mir-1301, hsa-mir-1302-10, hsa-mir-1302-2, hsa-mir-1302-3, hsa-mir-1305, hsa-mir-130b, hsa-mir-132,
hsa-mir-139, hsa-mir-141, hsa-mir-144, hsa-mir-1469, hsa-mir-146b, hsa-mir-1537, hsa-mir-181a-2, hsa-mir-181b-2, hsa-mir-181c, hsa-mir-181d, hsa-mir-1843, hsa-mir-185, hsa-mir-188, hsa-mir-191, hsa-mir-193b, hsa-mir-197, hsa-mir-1972-1, hsa-mir-1972-2, hsa-mir-199b, hsa-mir-200c, hsa-mir-204, hsa-mir-21, hsa-mir-2116, hsa-mir-212, hsa-mir-219a-1,
hsa-mir-221, hsa-mir-222, hsa-mir-2355, hsa-mir-23a, hsa-mir-23b, hsa-mir-24-1, hsa-mir-24-2, hsa-mir-2682, hsa-mir-26a-1, hsa-mir-26a-2, hsa-mir-27a, hsa-mir-27b, hsa-mir-296, hsa-mir-298, hsa-mir-299, hsa-mir-301b, hsa-mir-3124, hsa-mir-3137, hsa-mir-3143, hsa-mir-3145, hsa-mir-3154, hsa-mir-3155a, hsa-mir-3166, hsa-mir-3174, hsa-mir-3176,
hsa-mir-3178, hsa-mir-3180-1, hsa-mir-3180-2, hsa-mir-3180-3, hsa-mir-3180-4, hsa-mir-3180-5, hsa-mir-3183, hsa-mir-3184, hsa-mir-3188, hsa-mir-3193, hsa-mir-3196, hsa-mir-3198-1, hsa-mir-320e, hsa-mir-323a, hsa-mir-329-1, hsa-mir-329-2, hsa-mir-330, hsa-mir-337, hsa-mir-33b, hsa-mir-342, hsa-mir-34a, hsa-mir-3529, hsa-mir-3605, hsa-mir-362, hsa-mir-3622a,
hsa-mir-3622b, hsa-mir-3648-1, hsa-mir-3649, hsa-mir-365a, hsa-mir-3661, hsa-mir-3666, hsa-mir-3675, hsa-mir-3679, hsa-mir-3681, hsa-mir-378a, hsa-mir-378i, hsa-mir-379, hsa-mir-380, hsa-mir-381, hsa-mir-3913-1, hsa-mir-3913-2, hsa-mir-3919, hsa-mir-3927, hsa-mir-3928, hsa-mir-3978, hsa-mir-411, hsa-mir-422a, hsa-mir-425, hsa-mir-4256, hsa-mir-4263,
hsa-mir-4265, hsa-mir-4266, hsa-mir-4269, hsa-mir-4276, hsa-mir-4293, hsa-mir-4304, hsa-mir-4309, hsa-mir-4310, hsa-mir-4312, hsa-mir-4322, hsa-mir-4323, hsa-mir-4420, hsa-mir-4425, hsa-mir-4437, hsa-mir-4439, hsa-mir-4442, hsa-mir-4451, hsa-mir-4464, hsa-mir-4477a, hsa-mir-4477b, hsa-mir-4480, hsa-mir-4489, hsa-mir-4495, hsa-mir-4496, hsa-mir-4505,
hsa-mir-4507, hsa-mir-4508, hsa-mir-4513, hsa-mir-4514, hsa-mir-4515, hsa-mir-451a, hsa-mir-451b, hsa-mir-4522, hsa-mir-4525, hsa-mir-4526, hsa-mir-4530, hsa-mir-4537, hsa-mir-4538, hsa-mir-4539, hsa-mir-455, hsa-mir-4632, hsa-mir-4638, hsa-mir-4640, hsa-mir-4645, hsa-mir-4655, hsa-mir-4659b, hsa-mir-4660, hsa-mir-4666a, hsa-mir-4669, hsa-mir-4674,
hsa-mir-4676, hsa-mir-4677, hsa-mir-4680, hsa-mir-4697, hsa-mir-4706, hsa-mir-4710, hsa-mir-4712, hsa-mir-4714, hsa-mir-4716, hsa-mir-4726, hsa-mir-4731, hsa-mir-4732, hsa-mir-4734, hsa-mir-4736, hsa-mir-4746, hsa-mir-4747, hsa-mir-4751, hsa-mir-4754, hsa-mir-4757, hsa-mir-4761, hsa-mir-4764, hsa-mir-4766, hsa-mir-4772, hsa-mir-4776-2, hsa-mir-4784,
hsa-mir-4785, hsa-mir-4795, hsa-mir-4796, hsa-mir-4802, hsa-mir-487b, hsa-mir-492, hsa-mir-494, hsa-mir-495, hsa-mir-4999, hsa-mir-5004, hsa-mir-5008, hsa-mir-500a, hsa-mir-500b, hsa-mir-501, hsa-mir-502, hsa-mir-5087, hsa-mir-5093, hsa-mir-5188, hsa-mir-5189, hsa-mir-5190, hsa-mir-5191, hsa-mir-5192, hsa-mir-5194, hsa-mir-5196, hsa-mir-532,
hsa-mir-539, hsa-mir-543, hsa-mir-544a, hsa-mir-548bb, hsa-mir-548c, hsa-mir-548h-2, hsa-mir-548h-5, hsa-mir-548o, hsa-mir-548s, hsa-mir-548t, hsa-mir-548z, hsa-mir-550b-1, hsa-mir-551a, hsa-mir-554, hsa-mir-5580, hsa-mir-5584, hsa-mir-5587, hsa-mir-563, hsa-mir-564, hsa-mir-568, hsa-mir-5683, hsa-mir-5684, hsa-mir-5692c-2, hsa-mir-5693, hsa-mir-5696,
hsa-mir-5698, hsa-mir-570, hsa-mir-5708, hsa-mir-5787, hsa-mir-581, hsa-mir-583, hsa-mir-603, hsa-mir-604, hsa-mir-605, hsa-mir-607, hsa-mir-6077, hsa-mir-6081, hsa-mir-6090, hsa-mir-6129, hsa-mir-6131, hsa-mir-6132, hsa-mir-615, hsa-mir-626, hsa-mir-629, hsa-mir-630, hsa-mir-639, hsa-mir-642a, hsa-mir-642b, hsa-mir-6499, hsa-mir-6504,
hsa-mir-6505, hsa-mir-6511a-2, hsa-mir-6513, hsa-mir-652, hsa-mir-6529, hsa-mir-655, hsa-mir-660, hsa-mir-661, hsa-mir-663b, hsa-mir-664b, hsa-mir-665, hsa-mir-6716, hsa-mir-6721, hsa-mir-6724-1, hsa-mir-6724-2, hsa-mir-6724-3, hsa-mir-6724-4, hsa-mir-6730, hsa-mir-6731, hsa-mir-6737, hsa-mir-6745, hsa-mir-6746, hsa-mir-6749, hsa-mir-6750, hsa-mir-6753,
hsa-mir-6754, hsa-mir-6757, hsa-mir-6763, hsa-mir-6764, hsa-mir-6770-2, hsa-mir-6774, hsa-mir-6777, hsa-mir-6784, hsa-mir-6785, hsa-mir-6790, hsa-mir-6796, hsa-mir-6798, hsa-mir-6800, hsa-mir-6814, hsa-mir-6822, hsa-mir-6828, hsa-mir-6829, hsa-mir-6833, hsa-mir-6837, hsa-mir-6842, hsa-mir-6857, hsa-mir-6859-2, hsa-mir-6859-4, hsa-mir-6885, hsa-mir-7-1,
hsa-mir-7-2, hsa-mir-7-3, hsa-mir-711, hsa-mir-7112, hsa-mir-7159, hsa-mir-758, hsa-mir-759, hsa-mir-760, hsa-mir-7844, hsa-mir-7845, hsa-mir-7846, hsa-mir-7848, hsa-mir-7849, hsa-mir-7850, hsa-mir-7852, hsa-mir-7854, hsa-mir-7973-2, hsa-mir-8063, hsa-mir-8066, hsa-mir-8073, hsa-mir-8075, hsa-mir-874, hsa-mir-889, hsa-mir-938, hsa-mir-9898,
hsa-mir-9903, hsa-mir-9986

Level 2: binding at a promoter supported by high-throughput data (483):
hsa-mir-33a, hsa-mir-548d-1, hsa-mir-25, hsa-mir-4461, hsa-mir-3912, hsa-mir-6751, hsa-mir-6124, hsa-mir-202, hsa-mir-671, hsa-mir-6858, hsa-mir-20a, hsa-mir-6501, hsa-mir-1976, hsa-mir-26b, hsa-mir-4642, hsa-mir-5090, hsa-mir-5089, hsa-mir-3667, hsa-mir-7106, hsa-mir-4458, hsa-mir-6831, hsa-mir-4730, hsa-mir-6801, hsa-mir-1322, hsa-mir-8072,
hsa-mir-138-1, hsa-mir-637, hsa-mir-6771, hsa-mir-3189, hsa-mir-1303, hsa-mir-4729, hsa-mir-6886, hsa-mir-4498, hsa-mir-3161, hsa-mir-1255b-2, hsa-mir-1224, hsa-mir-7161, hsa-mir-1254-1, hsa-mir-6883, hsa-mir-1248, hsa-mir-6075, hsa-mir-1256, hsa-mir-1304, hsa-mir-103a-2, hsa-mir-3177, hsa-mir-6502, hsa-mir-1233-2, hsa-mir-6512, hsa-mir-6743, hsa-mir-3142,
hsa-let-7d, hsa-mir-4787, hsa-mir-4667, hsa-mir-15a, hsa-mir-30d, hsa-mir-3140, hsa-mir-941-2, hsa-mir-6866, hsa-mir-339, hsa-mir-6808, hsa-mir-4440, hsa-mir-6893, hsa-mir-6511b-2, hsa-mir-4721, hsa-mir-6892, hsa-mir-4755, hsa-mir-4775, hsa-mir-3942, hsa-mir-423, hsa-mir-1302-4, hsa-mir-3686, hsa-mir-6511b-1, hsa-mir-548al, hsa-mir-4782, hsa-mir-6516,
hsa-mir-4781, hsa-mir-6514, hsa-mir-4738, hsa-mir-3926-1, hsa-mir-6832, hsa-mir-2909, hsa-mir-579, hsa-mir-6849, hsa-mir-3146, hsa-mir-1306, hsa-mir-548a-3, hsa-mir-3653, hsa-mir-6806, hsa-mir-5009, hsa-mir-619, hsa-mir-933, hsa-mir-1292, hsa-mir-7706, hsa-mir-625, hsa-mir-593, hsa-mir-6878, hsa-mir-3613, hsa-mir-4448, hsa-mir-6775, hsa-mir-499a,
hsa-mir-550a-2, hsa-mir-1307, hsa-mir-2110, hsa-mir-4727, hsa-mir-8085, hsa-mir-3658, hsa-mir-6738, hsa-mir-6791, hsa-mir-6728, hsa-mir-3202-1, hsa-mir-30c-1, hsa-mir-6836, hsa-mir-5581, hsa-mir-4750, hsa-mir-30e, hsa-mir-6859-1, hsa-mir-6793, hsa-mir-628, hsa-mir-544b, hsa-mir-4637, hsa-mir-6802, hsa-mir-640, hsa-mir-3684, hsa-mir-4449, hsa-mir-5697,
hsa-mir-148a, hsa-mir-3200, hsa-mir-3662, hsa-mir-8077, hsa-let-7f-1, hsa-mir-3134, hsa-mir-4512, hsa-mir-6840, hsa-mir-4743, hsa-mir-4744, hsa-mir-7150, hsa-mir-3680-1, hsa-mir-6734, hsa-mir-4673, hsa-mir-6816, hsa-mir-6783, hsa-mir-939, hsa-mir-6827, hsa-mir-6125, hsa-mir-6834, hsa-mir-1343, hsa-mir-1909, hsa-mir-4511, hsa-mir-1236, hsa-mir-1273h,
hsa-mir-92a-1, hsa-mir-611, hsa-mir-6729, hsa-mir-548f-3, hsa-mir-571, hsa-mir-7847, hsa-mir-6847, hsa-mir-4647, hsa-mir-151a, hsa-mir-6778, hsa-mir-6871, hsa-mir-6776, hsa-mir-4745, hsa-mir-4258, hsa-mir-6874, hsa-mir-943, hsa-mir-155, hsa-mir-320a, hsa-mir-6786, hsa-mir-4635, hsa-mir-4687, hsa-mir-3179-4, hsa-mir-921, hsa-mir-6869, hsa-mir-4315-2,
hsa-mir-6787, hsa-mir-6733, hsa-mir-326, hsa-mir-6770-1, hsa-mir-6823, hsa-mir-1200, hsa-mir-199a-1, hsa-mir-612, hsa-mir-6862-1, hsa-mir-4793, hsa-mir-6079, hsa-mir-6719, hsa-mir-5088, hsa-mir-5094, hsa-mir-6867, hsa-mir-6781, hsa-mir-484, hsa-mir-4742, hsa-mir-548ar, hsa-mir-3691, hsa-mir-93, hsa-mir-1914, hsa-mir-6810, hsa-mir-4326, hsa-mir-95,
hsa-mir-6766, hsa-mir-4653, hsa-mir-5695, hsa-mir-922, hsa-mir-8086, hsa-mir-194-1, hsa-mir-558, hsa-mir-6759, hsa-mir-1291, hsa-mir-196a-2, hsa-mir-6855, hsa-mir-4657, hsa-mir-3135a, hsa-mir-4317, hsa-let-7f-2, hsa-mir-1539, hsa-mir-6865, hsa-mir-7111, hsa-mir-941-3, hsa-mir-6515, hsa-mir-6779, hsa-mir-1278, hsa-mir-1281, hsa-mir-7107, hsa-mir-6856,
hsa-mir-5687, hsa-mir-4422, hsa-mir-324, hsa-mir-340, hsa-mir-638, hsa-mir-6875, hsa-mir-4479, hsa-mir-1227, hsa-mir-6850, hsa-mir-3677, hsa-mir-6813, hsa-mir-23c, hsa-mir-613, hsa-mir-5006, hsa-mir-6770-3, hsa-mir-6868, hsa-mir-937, hsa-mir-6804, hsa-mir-4709, hsa-mir-3655, hsa-mir-19a, hsa-mir-1183, hsa-mir-941-4, hsa-mir-3121, hsa-mir-29c,
hsa-mir-616, hsa-mir-7110, hsa-mir-2278, hsa-mir-3138, hsa-mir-6825, hsa-mir-4644, hsa-mir-548h-1, hsa-mir-3614, hsa-mir-7974, hsa-mir-590, hsa-mir-578, hsa-mir-766, hsa-mir-3199-2, hsa-mir-555, hsa-let-7a-1, hsa-mir-641, hsa-mir-3173, hsa-mir-4499, hsa-mir-3162, hsa-mir-3680-2, hsa-mir-548e, hsa-mir-4320, hsa-mir-941-5, hsa-mir-4445, hsa-mir-3170,
hsa-mir-4685, hsa-mir-647, hsa-mir-4453, hsa-mir-6797, hsa-mir-4777, hsa-mir-5706, hsa-mir-5582, hsa-mir-4800, hsa-mir-22, hsa-mir-5091, hsa-mir-6769a, hsa-mir-648, hsa-mir-7114, hsa-mir-345, hsa-mir-4774, hsa-mir-3922, hsa-mir-3651, hsa-mir-4517, hsa-mir-7976, hsa-mir-3115, hsa-mir-7851, hsa-mir-106b, hsa-mir-6879, hsa-mir-6882, hsa-mir-3153,
hsa-mir-6864, hsa-mir-591, hsa-mir-664a, hsa-mir-548o-2, hsa-mir-7705, hsa-mir-4720, hsa-mir-4467, hsa-mir-6799, hsa-mir-4518, hsa-mir-1233-1, hsa-mir-1199, hsa-mir-3618, hsa-mir-16-1, hsa-mir-548at, hsa-mir-635, hsa-mir-4434, hsa-mir-301a, hsa-mir-877, hsa-mir-486-1, hsa-mir-762, hsa-mir-5010, hsa-mir-586, hsa-mir-3936, hsa-mir-146a, hsa-mir-3607,
hsa-mir-6741, hsa-mir-601, hsa-mir-3181, hsa-mir-7843, hsa-mir-1910, hsa-mir-621, hsa-mir-4651, hsa-mir-98, hsa-mir-4749, hsa-mir-5001, hsa-mir-186, hsa-mir-6780a, hsa-mir-620, hsa-mir-29b-2, hsa-mir-3158-1, hsa-mir-6758, hsa-mir-548aw, hsa-mir-4748, hsa-mir-215, hsa-mir-4722, hsa-mir-3198-2, hsa-mir-6881, hsa-mir-3157, hsa-mir-3130-2, hsa-mir-210,
hsa-mir-378d-2, hsa-mir-3654, hsa-mir-3191, hsa-mir-3692, hsa-mir-942, hsa-mir-1908, hsa-mir-6830, hsa-mir-4684, hsa-mir-6511a-1, hsa-mir-6854, hsa-mir-6812, hsa-mir-6773, hsa-mir-1180, hsa-mir-636, hsa-mir-103a-1, hsa-mir-4639, hsa-mir-1226, hsa-mir-548v, hsa-mir-6876, hsa-mir-941-1, hsa-mir-4482, hsa-mir-6807, hsa-mir-6873, hsa-mir-548b, hsa-mir-3611,
hsa-mir-6844, hsa-mir-3657, hsa-mir-1237, hsa-mir-5702, hsa-mir-632, hsa-mir-4648, hsa-mir-4668, hsa-mir-6894, hsa-mir-940, hsa-mir-1273d, hsa-mir-3160-1, hsa-mir-600, hsa-let-7g, hsa-mir-550a-1, hsa-mir-576, hsa-mir-575, hsa-mir-3163, hsa-mir-4659a, hsa-mir-6853, hsa-mir-3179-1, hsa-mir-1244-1, hsa-mir-1302-11, hsa-mir-3656, hsa-mir-6818, hsa-mir-6739,
hsa-mir-1273c, hsa-mir-4470, hsa-mir-4506, hsa-mir-5690, hsa-mir-3150a, hsa-mir-597, hsa-mir-1294, hsa-mir-19b-1, hsa-mir-126, hsa-mir-765, hsa-mir-361, hsa-mir-4779, hsa-mir-7109, hsa-mir-1302-5, hsa-mir-4688, hsa-mir-6848, hsa-mir-6726, hsa-mir-4646, hsa-mir-17, hsa-mir-580, hsa-mir-6755, hsa-mir-147b, hsa-mir-6772, hsa-mir-454, hsa-mir-5000,
hsa-mir-92b, hsa-mir-4665, hsa-mir-4804, hsa-mir-5096, hsa-mir-6803, hsa-mir-5585, hsa-mir-3165, hsa-mir-6895, hsa-mir-3621, hsa-mir-28, hsa-mir-1290, hsa-let-7i, hsa-mir-32, hsa-mir-3064, hsa-mir-18a, hsa-mir-4485, hsa-mir-761, hsa-mir-4444-1, hsa-mir-1204, hsa-mir-643, hsa-mir-6506, hsa-mir-6805, hsa-mir-6852, hsa-mir-1203, hsa-mir-3128,
hsa-mir-2277, hsa-mir-3940, hsa-mir-3917, hsa-mir-6789, hsa-mir-101-2, hsa-mir-562, hsa-mir-6752, hsa-mir-3909, hsa-mir-6821, hsa-mir-614, hsa-mir-3652, hsa-mir-491, hsa-mir-6817, hsa-mir-4723, hsa-mir-30b, hsa-mir-5047, hsa-mir-6735, hsa-mir-1293, hsa-mir-1825, hsa-mir-6859-3, hsa-mir-6889, hsa-mir-4292, hsa-mir-4695, hsa-mir-4633, hsa-mir-6835,
hsa-mir-6070, hsa-mir-3939, hsa-mir-140, hsa-mir-4441, hsa-mir-223, hsa-mir-378e, hsa-mir-8055, hsa-mir-2467

Transcription factor: BHLHE40 (basic helix-loop-helix family member e40)
